# increased circulating testosterone level

Organism: Rattus norvegicus
Source: Rat Genome Database, Mammalian Phenotype annotations

greater than the normal blood concentration of a potent androgen that promotes development of male secondary sex characteristics and the development of spermatozoa and may regulate sexual desire and help maintain bone and muscle health in both males and females

Genes whose perturbation gives this phenotype (1):
- Lrrk2 (leucine-rich repeat kinase 2): PMID:23799078

Identifier: MP:0002781
Parent terms: is a abnormal circulating testosterone level; is a increased circulating hormone level
